Organism: Candidozyma auris
Source: Gene Ontology annotations
Aspect: biological process
Evidence codes: IEA electronic annotation

Genes annotated directly (1):
- B9J08_002088: acts upstream of or within, IEA

GO term: positive regulation of L-arginine import across plasma membrane
Any process that activates or increases the frequency, rate or extent of L-arginine import across plasma membrane.
Identifier: GO:1905589
Synonyms: activation of L-arginine uptake; positive regulation of L-arginine import into cell; positive regulation of L-arginine uptake; up regulation of L-arginine import; up regulation of L-arginine uptake; up-regulation of L-arginine import
Parent terms: is a positive regulation of organic acid transport; is a positive regulation of transmembrane transport; is a positive regulation of amino acid transport; is a regulation of L-arginine import across plasma membrane
Regulates: positively regulates L-arginine import across plasma membrane
